Organism: Homo sapiens
Source: Enrichr library DisGeNET
Set type: genes associated with a disease
Resource: https://www.disgenet.org

Genes (10):
- CCDC39 (coiled-coil domain 39 molecular ruler complex subunit)
- DNAAF3 (dynein axonemal assembly factor 3)
- DNAAF4 (dynein axonemal assembly factor 4)
- DNAH11 (dynein axonemal heavy chain 11)
- DNAH5 (dynein axonemal heavy chain 5)
- DNAI1 (dynein axonemal intermediate chain 1)
- DRC1 (dynein regulatory complex subunit 1)
- DRC4 (dynein regulatory complex subunit 4)
- ODAD2 (outer dynein arm docking complex subunit 2)
- ODAD3 (outer dynein arm docking complex subunit 3)

Set: Congenital atresia of nasopharynx
